Organism: Mus musculus
Source: Gene Ontology annotations
Aspect: biological process
Evidence codes: IEA electronic annotation; IMP mutant phenotype; ISO sequence orthology

Genes annotated directly (7):
- Ctnnbip1 (catenin beta interacting protein 1): involved in, IEA; ISO
- Isl1 (ISL1 transcription factor, LIM/homeodomain): involved in, ISO; IEA
- Lmna (lamin A): acts upstream of or within, IMP PMID:22886301
- Phf14 (PHD finger protein 14): acts upstream of or within, IMP (negatively regulates mesenchymal cell proliferation) PMID:22730381
- Ptn (pleiotrophin): involved in, ISO
- Wnt11 (WNT family member 11): acts upstream of or within, IMP (negatively regulates mesenchymal cell proliferation) PMID:18191119
- Wnt5a (WNT family member 5A): involved in, IEA; ISO

Further genes annotated to more specific terms (2):
- Bmp4 (bone morphogenetic protein 4)
- Nfib (nuclear factor I/B)

GO term: negative regulation of mesenchymal cell proliferation
Any process that decreases the frequency, rate or extent of mesenchymal cell proliferation. A mesenchymal cell is a cell that normally gives rise to other cells that are organized as three-dimensional masses, rather than sheets.
Identifier: GO:0072201
Parent terms: is a negative regulation of cell population proliferation; is a regulation of mesenchymal cell proliferation
Regulates: negatively regulates mesenchymal cell proliferation
Child terms with annotated genes: negative regulation of mesenchymal cell proliferation involved in ureter development (1); negative regulation of mesenchymal cell proliferation involved in lung development (2)
